Clozapine
Homo sapiens, Enrichr library IDG Drug Targets 2022

Set type: protein targets of a drug or compound
Resource: https://drugcentral.org/

Genes (50):
- ADCY1 (adenylate cyclase 1)
- ADCY2 (adenylate cyclase 2)
- ADCY3 (adenylate cyclase 3)
- ADCY4 (adenylate cyclase 4)
- ADCY5 (adenylate cyclase 5)
- ADCY6 (adenylate cyclase 6)
- ADCY8 (adenylate cyclase 8)
- ADORA3 (adenosine A3 receptor)
- ADRA1A (adrenoceptor alpha 1A)
- ADRA1B (adrenoceptor alpha 1B)
- ADRA1D (adrenoceptor alpha 1D)
- ADRA2A (adrenoceptor alpha 2A)
- ADRA2B (adrenoceptor alpha 2B)
- ADRA2C (adrenoceptor alpha 2C)
- ADRB1 (adrenoceptor beta 1)
- ADRB2 (adrenoceptor beta 2)
- AOX1 (aldehyde oxidase 1)
- CALM1 (calmodulin 1)
- CHRM1 (cholinergic receptor muscarinic 1)
- CHRM2 (cholinergic receptor muscarinic 2)
- CHRM3 (cholinergic receptor muscarinic 3)
- CHRM4 (cholinergic receptor muscarinic 4)
- CHRM5 (cholinergic receptor muscarinic 5)
- DRD1 (dopamine receptor D1)
- DRD2 (dopamine receptor D2)
- DRD3 (dopamine receptor D3)
- DRD4 (dopamine receptor D4)
- DRD5 (dopamine receptor D5)
- HRH1 (histamine receptor H1)
- HRH2 (histamine receptor H2)
- HRH3 (histamine receptor H3)
- HRH4 (histamine receptor H4)
- HTR1A (5-hydroxytryptamine receptor 1A)
- HTR1B (5-hydroxytryptamine receptor 1B)
- HTR1D (5-hydroxytryptamine receptor 1D)
- HTR1E (5-hydroxytryptamine receptor 1E)
- HTR1F (5-hydroxytryptamine receptor 1F)
- HTR2A (5-hydroxytryptamine receptor 2A)
- HTR2B (5-hydroxytryptamine receptor 2B)
- HTR2C (5-hydroxytryptamine receptor 2C)
- HTR3A (5-hydroxytryptamine receptor 3A)
- HTR3B (5-hydroxytryptamine receptor 3B)
- HTR5A (5-hydroxytryptamine receptor 5A)
- HTR6 (5-hydroxytryptamine receptor 6)
- HTR7 (5-hydroxytryptamine receptor 7)
- KCNH2 (potassium voltage-gated channel subfamily H member 2)
- SIGMAR1 (sigma receptor chaperone 1)
- SLC6A2 (solute carrier family 6 member 2)
- SLC6A4 (solute carrier family 6 member 4)
- UGT1A4 (UDP glucuronosyltransferase family 1 member A4)
